Muscle Hypotonia (part 1 of 2)
Rattus norvegicus, Rat Genome Database disease ontology annotations

A diminution of the skeletal muscle tone marked by a diminished resistance to passive stretching.

Identifier: DOID:9005603
Synonyms: Decreased Muscle Tone; Flaccid Muscle Tone; Floppy Muscle; Floppy Muscles; Hypomyotonia; Hypotonia
Parent terms: is a Neuromuscular Manifestations
Child terms with annotated genes: glycogen storage disease IX (4); Allan-Herndon-Dudley syndrome (1); Birk-Barel syndrome (2); neurodevelopmental disorder with microcephaly, absent speech, and hypotonia (1); 3-M syndrome (3); hypotonia-cystinuria syndrome (4); Brunet-Wagner neurodevelopmental syndrome (1); neuronal ceroid lipofuscinosis 15 (1); ReNU syndrome (1); neurodevelopmental disorder with hypotonia, stereotypic hand movements, and impaired language (2); developmental delay, hypotonia, and impaired language (1); neurodevelopmental disorder with hypotonia, language delay, and skeletal defects with or without seizures (2); intellectual disability and myopathy syndrome (1); Ferguson-Bonni neurodevelopmental syndrome (1); neurodevelopmental disorder with seizures, hypotonia, and variable spasticity (1); neurodevelopmental disorder with hypotonia, poor growth, dysmorphic facies, and agammaglobulinemia (1); neurodevelopmental disorder with thin corpus callosum, hypotonia, and absent language (1); multiple congenital anomalies-hypotonia-seizures syndrome (4); congenital limbs-face contractures-hypotonia-developmental delay syndrome (2); osteosclerotic metaphyseal dysplasia (1); DeSanto-Shinawi syndrome (1); hypotonia, ataxia, and delayed development syndrome (1); autosomal recessive intellectual developmental disorder 73 (1); intellectual developmental disorder with hypotonia, impaired speech, and dysmorphic facies (1); neonatal lethal pontocerebellar hypoplasia, hypotonia, and respiratory insufficiency syndrome (1); Joubert syndrome 10 (3); Joubert syndrome 3 (1); Joubert syndrome 5 (1); fumarase deficiency (1); combined oxidative phosphorylation deficiency 3 (1); scalp-ear-nipple syndrome (1); Cohen syndrome (2); FG syndrome (3); De Hauwere syndrome (2); NEURODEVELOPMENTAL DISORDER WITH HYPOTONIA, SEIZURES, AND ABSENT LANGUAGE (3); SPASTIC TETRAPLEGIA AND AXIAL HYPOTONIA, PROGRESSIVE (1); USMANI-RIAZUDDIN SYNDROME, AUTOSOMAL DOMINANT (1); NEURODEVELOPMENTAL DISORDER WITH HYPOTONIA AND VARIABLE INTELLECTUAL AND BEHAVIORAL ABNORMALITIES (3); Neurodevelopmental Disorder with Hypotonia and Cerebellar Atrophy, with or without Seizures (1); NEURODEVELOPMENTAL DISORDER WITH HYPOTONIA AND DYSMORPHIC FACIES (1); Infantile Hypotonia with Psychomotor Retardation (4); NEURODEVELOPMENTAL DISORDER WITH HYPOTONIA, NEONATAL RESPIRATORY INSUFFICIENCY, AND THERMODYSREGULATION (1); INTELLECTUAL DEVELOPMENTAL DISORDER WITH HYPOTONIA AND BEHAVIORAL ABNORMALITIES (1); Developmental Delay with Hypotonia, Myopathy, and Brain Abnormalities (1); GROWTH RETARDATION, INTELLECTUAL DEVELOPMENTAL DISORDER, HYPOTONIA, AND HEPATOPATHY (1); NEURODEVELOPMENTAL DISORDER WITH HYPOTONIA, IMPAIRED SPEECH, AND BEHAVIORAL ABNORMALITIES (1); NEURODEVELOPMENTAL DISORDER WITH MICROCEPHALY, HYPOTONIA, AND ABSENT LANGUAGE (1); NEURODEVELOPMENTAL DISORDER WITH HYPOTONIA, FACIAL DYSMORPHISM, AND BRAIN ABNORMALITIES (1); Neurodevelopmental Disorder with Impaired Intellectual Development, Hypotonia, and Ataxia (1); SHORT STATURE, IMPAIRED INTELLECTUAL DEVELOPMENT, MICROCEPHALY, HYPOTONIA, AND OCULAR ANOMALIES (1); Al-Raqad Syndrome (1); Glycosylphosphatidylinositol Biosynthesis Defect 25 (1); Au-Kline Syndrome (4); Neurodevelopmental Disorder with Hypotonia, Dysmorphic Facies, and Skin Abnormalities (1); DEVELOPMENTAL DELAY, HYPOTONIA, MUSCULOSKELETAL DEFECTS, AND BEHAVIORAL ABNORMALITIES (1); NEURODEVELOPMENTAL DISORDER WITH HYPOTONIA AND GROSS MOTOR AND SPEECH DELAY (1); Snijders Blok-Fisher Syndrome (1); WHITE-KERNOHAN SYNDROME (1); Alazami-Yuan Syndrome (1); NEURODEVELOPMENTAL DISORDER WITH DYSMORPHIC FACIES, IMPAIRED SPEECH, AND HYPOTONIA (1)
Evidence codes: ISO sequence orthology

Genes annotated directly (841):
- Plekhg5 (pleckstrin homology and RhoGEF domain containing G5): ISO from ClinVar PMID:25741868
- Klhl7: ISO from ClinVar PMID:25741868
- Unc80 (unc-80 subunit of NALCN channel complex): ISO from ClinVar PMID:16199547
- Pigb: ISO from ClinVar PMID:25741868
- Arv1: ISO from ClinVar PMID:25741868
- Mpz: ISO from ClinVar PMID:10093067
- Dvl1: ISO from ClinVar PMID:25741868
- Zbtb47: ISO from ClinVar PMID:25741868
- Pigt: ISO from ClinVar PMID:24906948
- Acadsb: ISO from ClinVar PMID:28492532
- Blm (BLM RecQ like helicase): ISO from ClinVar PMID:25741868
- Ifih1: ISO from ClinVar PMID:24686847
- Ttn: ISO from ClinVar PMID:17576681
- Hibch: ISO from ClinVar PMID:17160907
- Rusc2: ISO from ClinVar PMID:25741868
- Mars1 (methionyl-tRNA synthetase 1): ISO from ClinVar PMID:24103465
- Nexmif (neurite extension and migration factor): ISO from ClinVar PMID:25741868
- Trio (trio Rho guanine nucleotide exchange factor): ISO from ClinVar PMID:25741868
- Ddx3x (DEAD-box helicase 3, X-linked): ISO from ClinVar PMID:12535527
- Tnxb: ISO from ClinVar PMID:11642233
- Setd2: ISO from ClinVar PMID:22495309
- Eln: ISO from ClinVar PMID:10190538
- Trrap: ISO from ClinVar PMID:25741868
- Rab5c: ISO from ClinVar PMID:25741868
- Zfp142: ISO from ClinVar PMID:25741868
- Tpp1: ISO from ClinVar PMID:10330339
- Dnhd1: ISO from ClinVar PMID:25741868
- Pcdh19: ISO from ClinVar PMID:21053371
- Nalcn: ISO from ClinVar PMID:23749988; ISO from ClinVar PMID:25683120
- Ash1l: ISO from ClinVar PMID:23033978
- Dgkz: ISO from ClinVar PMID:28492532
- Myo7a: ISO from ClinVar PMID:25741868
- Pgap1: ISO from ClinVar PMID:25741868
- Dhcr7: ISO from ClinVar PMID:10814720; ISO PMID:11230174
- Rnu6atac: ISO from ClinVar PMID:25741868
- Ndufs1: ISO from ClinVar PMID:11349233
- Gfm2: ISO from ClinVar PMID:28492532
- Lmbrd2: ISO from ClinVar PMID:25741868
- Kbtbd13: ISO from ClinVar PMID:28492532
- Pitrm1: ISO from ClinVar PMID:25741868
- Chst14: ISO from CTD PMID:20842734
- Eif2b5: ISO from ClinVar PMID:25741868
- Mboat7: ISO from ClinVar PMID:25741868
- Rsph4a: ISO from ClinVar PMID:16199547
- Armc9: ISO from ClinVar PMID:17576681
- Kif4a: ISO from ClinVar PMID:25741868
- Dnajb6: ISO from ClinVar PMID:25741868
- Ap4m1: ISO from ClinVar PMID:24700674
- Srrt: ISO from ClinVar PMID:25741868
- Hnrnpc: ISO from ClinVar PMID:25741868
- B4galt7 (beta-1,4-galactosyltransferase 7): ISO from ClinVar PMID:15211654; ISO from ClinVar PMID:28492532
- Tomm70: ISO from ClinVar PMID:25741868
- Dcx (doublecortin): ISO from ClinVar PMID:10369164
- Des: ISO from ClinVar PMID:17325244; ISO from ClinVar PMID:24033266
- Dock8: ISO from ClinVar PMID:25741868
- Ltbp2: ISO from ClinVar PMID:28492532
- Abcb4: ISO from ClinVar PMID:17726488
- Kiaa0586: ISO from ClinVar PMID:25741868
- Cplane1: ISO from ClinVar PMID:16199547
- Scn5a: ISO from ClinVar PMID:15840476
- Pnpla1: ISO from ClinVar PMID:25741868
- Anln: ISO from ClinVar PMID:25741868
- Sptbn4: ISO from ClinVar PMID:25741868
- Cr2: ISO from ClinVar PMID:22035880
- Smarcb1: ISO from ClinVar PMID:23906836
- Cyp11b2: ISO from ClinVar PMID:23940125
- Kcnq5: ISO from ClinVar PMID:25741868
- Man1b1: ISO from ClinVar PMID:24566669
- Cbs: ISO from ClinVar PMID:10338090
- Cdh23: ISO from ClinVar PMID:18429043
- Fkrp: ISO from ClinVar PMID:25741868
- Kcnv2: ISO from ClinVar PMID:28492532
- Pycr1 (pyrroline-5-carboxylate reductase 1): ISO from ClinVar PMID:19648921
- Lrrc56: ISO from ClinVar PMID:28492532
- Cln3 (CLN3 lysosomal/endosomal transmembrane protein, battenin): ISO from ClinVar PMID:28492532
- Suclg1: ISO from ClinVar PMID:25741868
- Gaa: ISO from ClinVar PMID:10338092; ISO from ClinVar PMID:11071489
- Abcc6: ISO from ClinVar PMID:11536079
- Megf8: ISO from ClinVar PMID:25741868
- Tnrc6b: ISO from ClinVar PMID:25741868
- Hcn2: ISO from ClinVar PMID:25741868
- Tpk1: ISO from ClinVar PMID:25741868
- Pts: ISO from ClinVar PMID:10585341
- Arl6ip1: ISO from ClinVar PMID:25741868
- Wwox: ISO from ClinVar PMID:25741868
- Gabrb2: ISO from ClinVar PMID:25741868
- Rac3: ISO from ClinVar PMID:25741868
- Satb2: ISO from ClinVar; ISO from ClinVar PMID:25356970
- Tspear: ISO from ClinVar PMID:24033266
- Rps6ka3: ISO from ClinVar PMID:10094187
- Mme: ISO from ClinVar PMID:25741868
- Mipep: ISO from ClinVar PMID:24033266
- Megf10: ISO from ClinVar PMID:25741868
- Chd8: ISO from ClinVar PMID:25741868
- Pyroxd1: ISO from ClinVar PMID:28492532
- Atp5po: ISO from ClinVar PMID:25741868
- Cog4: ISO from ClinVar PMID:19494034
- Dmd: ISO from ClinVar PMID:10909857; ISO from ClinVar PMID:16770791
- Vars2: ISO from ClinVar PMID:12345
- Sptbn1: ISO from ClinVar PMID:25741868
- Neb: ISO from ClinVar PMID:25741868
- Plec: ISO from ClinVar PMID:25741868
- Camk2a: ISO from ClinVar PMID:25741868
- Slc25a12: ISO from ClinVar PMID:28492532
- Syt1: ISO from ClinVar PMID:25741868
- Cntnap1: ISO from ClinVar PMID:25741868
- Tubb3: ISO from ClinVar PMID:25741868
- Kcnc1: ISO from ClinVar PMID:25741868
- Chit1: ISO from ClinVar PMID:17464953; ISO from ClinVar PMID:25741868
- Rab5b: ISO from ClinVar PMID:25741868
- Smad6: ISO from ClinVar PMID:25741868
- Lifr: ISO from ClinVar PMID:30311386
- Alg2: ISO from ClinVar PMID:25741868
- Irak4: ISO from ClinVar PMID:12637671
- Aff3: ISO from ClinVar PMID:25741868
- Nono (non-POU domain containing, octamer-binding): ISO from ClinVar PMID:25741868
- Fdxr: ISO from ClinVar PMID:25741868
- Csnk2a1: ISO from ClinVar PMID:11574463
- Setd5: ISO from ClinVar PMID:24680889
- Polg: ISO from ClinVar PMID:11555352
- Rfx3: ISO from ClinVar PMID:25741868
- Cln8: ISO from ClinVar PMID:21990111
- Tor1a: ISO from ClinVar PMID:25741868
- Frmpd4: ISO from ClinVar PMID:25741868
- Pde6a: ISO from ClinVar PMID:22128245
- Best1: ISO from ClinVar PMID:10737974
- Drp2: ISO from ClinVar PMID:25741868
- Grcc10: ISO from ClinVar PMID:21937992
- Agtpbp1: ISO from ClinVar PMID:25741868
- Gfap: ISO from ClinVar PMID:11138011
- Ptpn11: ISO from ClinVar PMID:11992261
- Sox5: ISO from ClinVar PMID:25741868
- Ppp2r5c: ISO from ClinVar PMID:25741868
- Wdr37 (WD repeat domain 37): ISO from ClinVar PMID:25741868
- Upf3b: ISO from ClinVar PMID:16199547
- Trpm3: ISO from ClinVar PMID:25741868
- Smc1a: ISO from ClinVar PMID:25741868
- Kcnh1: ISO from ClinVar PMID:23020937; ISO from ClinVar PMID:25741868
- Hprt1: ISO from ClinVar PMID:25741868
- Lonp1: ISO from ClinVar PMID:25741868
- Tmco1: ISO from ClinVar PMID:20018682
- Nus1: ISO from ClinVar PMID:25741868
- Ndufa10: ISO from ClinVar PMID:25741868
- Coq8a: ISO from ClinVar PMID:18414213; ISO from ClinVar PMID:25741868
- Dpm2: ISO from ClinVar PMID:25741868
- Atn1 (atrophin 1): ISO from ClinVar PMID:25741868
- Espn: ISO from ClinVar PMID:25741868
- Polr3h: ISO from ClinVar PMID:25741868
- Tgfbr2: ISO from ClinVar PMID:25741868
- Fat1: ISO from ClinVar PMID:28492532
- Pcgf2: ISO from ClinVar PMID:25533962
- Slc25a26: ISO from ClinVar PMID:26522469
- Acsl4: ISO from ClinVar PMID:11889465
- Srcap: ISO from ClinVar PMID:25741868
- Ccnd2: ISO from ClinVar PMID:24705253
- Gnas: ISO from ClinVar PMID:25741868
- Slc35a2: ISO from ClinVar PMID:25741868
- Etfdh: ISO from ClinVar PMID:19758981
- Trim8: ISO from ClinVar PMID:25741868
- Tapt1: ISO from ClinVar PMID:25741868
- Kdm1a: ISO from ClinVar PMID:25741868
- Slc12a6: ISO from ClinVar PMID:28492532
- Col5a1: ISO from ClinVar PMID:19344236
- Yars2: ISO from ClinVar PMID:25741868
- Ecel1: ISO from ClinVar PMID:24782201
- Pigo: ISO from ClinVar PMID:22683086
- Pou3f3: ISO from ClinVar PMID:31303265
- Hcfc1 (host cell factor C1): ISO from ClinVar PMID:24011988
- Pnpt1: ISO from ClinVar PMID:11080643; ISO from ClinVar PMID:24088041
- Son: ISO from ClinVar PMID:25741868
- Iqsec2: ISO from ClinVar PMID:25741868
- Prickle2: ISO from ClinVar PMID:25741868
- Aldh5a1 (aldehyde dehydrogenase 5 family, member A1): ISO from ClinVar PMID:17576681
- Clcn4: ISO from ClinVar PMID:23647072
- Actg1: ISO from ClinVar PMID:25741868
- Chd7: ISO from ClinVar PMID:16400610
- Zswim6: ISO from ClinVar PMID:25741868
- Alpl: ISO from ClinVar PMID:25741868
- Gria3: ISO from ClinVar PMID:20716669
- Smarca4: ISO from ClinVar PMID:23929686
- Fasn: ISO from ClinVar PMID:25741868
- Ctnnb1: ISO from ClinVar PMID:23033978
- Ski (Ski proto-oncogene): ISO from ClinVar PMID:19114989
- Acads: ISO from ClinVar PMID:19800078
- Abca12: ISO from ClinVar PMID:25741868
- Bptf: ISO from ClinVar PMID:25741868
- Cacna1e: ISO from ClinVar PMID:17660294
- Pnpo: ISO from ClinVar PMID:28492532
- Clcn6: ISO from ClinVar PMID:25741868
- Kcnd3: ISO from ClinVar PMID:22457051
- Col6a3: ISO from ClinVar PMID:16199547; ISO from ClinVar PMID:20301676; ISO PMID:23626599
- Slc13a5: ISO from ClinVar PMID:25741868
- Dchs1 (dachsous cadherin-related 1): ISO from ClinVar PMID:25741868
- Deaf1: ISO from ClinVar PMID:24668509
- Dhtkd1: ISO from ClinVar PMID:25741868
- Tcf12: ISO from ClinVar PMID:23354436
- Ptch1 (patched 1): ISO from ClinVar PMID:16301862
- Myh9: ISO from ClinVar PMID:25741868
- Kat6b: ISO from ClinVar PMID:22265014
- H3f3a: ISO from ClinVar PMID:25741868
- Tbck: ISO from ClinVar PMID:16199547
- Med12: ISO from ClinVar PMID:25741868
- Smn1: ISO from ClinVar PMID:17761649
- Cpt2: ISO from ClinVar PMID:10090476
- Sftpc: ISO from ClinVar PMID:25741868
- Arid1b: ISO from ClinVar PMID:10361086
- Pgm1: ISO from ClinVar PMID:19625727
- Arf1: ISO from ClinVar PMID:25741868
- Knl1 (kinetochore scaffold 1): ISO from ClinVar PMID:18414213
- Ankrd11: ISO from ClinVar PMID:17576681
- Pura: ISO from ClinVar PMID:25439098
- Tmem70: ISO from ClinVar PMID:17576681
- Syne1: ISO from ClinVar PMID:25741868
- Ercc4: ISO from ClinVar PMID:17183314
- Iars2: ISO from ClinVar PMID:25741868
- Pex10: ISO from ClinVar PMID:25741868
- Spg11: ISO from ClinVar PMID:18079167
- Sgsh (N-sulfoglucosamine sulfohydrolase): ISO from ClinVar PMID:25741868
- Herc2: ISO from ClinVar PMID:25741868
- Ank2: ISO from ClinVar PMID:25741868
- Atp1a3: ISO from ClinVar PMID:14499619
- Cldn5: ISO from ClinVar PMID:25741868
- Sucla2: ISO from ClinVar PMID:25741868
- Smarca2: ISO from ClinVar PMID:16738128
- Zfp592 (zinc finger protein 592): ISO from ClinVar PMID:25741868
- Nbea (neurobeachin): ISO from ClinVar PMID:25741868
- Col12a1: ISO from ClinVar PMID:16199547
- Slc18a2: ISO from ClinVar PMID:25741868
- Idua (alpha-L-iduronidase): ISO from ClinVar PMID:10215409; ISO from ClinVar PMID:25741868
- Cacna2d1: ISO from ClinVar PMID:25741868
- Snx14 (sorting nexin 14): ISO from ClinVar PMID:25439728
- Tmem184b: ISO from ClinVar PMID:25741868
- Togaram1: ISO from ClinVar PMID:32453716
- Taok1: ISO from ClinVar PMID:25741868
- Notch1: ISO from ClinVar PMID:18593716
- Ghr: ISO from ClinVar PMID:25741868
- Il1rapl1: ISO from ClinVar PMID:12783849
- Ophn1: ISO from ClinVar PMID:25741868
- Vps4a: ISO from ClinVar PMID:25741868
- Pak3: ISO from ClinVar PMID:25741868
- Acadvl: ISO from ClinVar PMID:14517516
- Pgap2: ISO from ClinVar PMID:25741868
- Prkar1a: ISO from ClinVar PMID:21651393
- Hexa: ISO from ClinVar PMID:10083731
- Scn4a: ISO from ClinVar PMID:1310898
- Acvr1: ISO from ClinVar PMID:19085907
- Mrtfb: ISO from ClinVar PMID:25741868
- Wac: ISO from ClinVar PMID:25741868
- Vars1: ISO from ClinVar PMID:25741868
- Depdc5: ISO from ClinVar PMID:23542697
- Dyrk1a: ISO from ClinVar PMID:17576681; ISO from ClinVar PMID:25741868
- Gdi1: ISO from ClinVar PMID:25741868
- Pex6 (peroxisomal biogenesis factor 6): ISO from ClinVar PMID:15542397
- Arid1a (AT-rich interaction domain 1A): ISO from ClinVar PMID:25741868
- mt-Nd5: ISO from ClinVar PMID:18977334
- Ngly1: ISO from ClinVar PMID:16199547
- Arsa: ISO from ClinVar PMID:15026521
- Ap4s1: ISO from ClinVar PMID:28492532
- Ube2a: ISO from ClinVar PMID:20412111; ISO from ClinVar PMID:25741868
- Cradd: ISO from ClinVar PMID:25741868
- Tsen54: ISO from ClinVar PMID:15109492
- Clcn3: ISO from ClinVar PMID:24033266
- Cacna1c: ISO from ClinVar PMID:25741868
- Kcnb1: ISO from ClinVar PMID:1881453
- Chrnb2 (cholinergic receptor nicotinic beta 2 subunit): ISO from ClinVar PMID:26467025
- Shank3: ISO from ClinVar PMID:25188300
- Commd8: ISO from ClinVar PMID:25741868
- Cltc (clathrin heavy chain): ISO from ClinVar PMID:19344873
- Rnf2: ISO from ClinVar PMID:25741868
- Prkacb: ISO from ClinVar PMID:25741868
- Abca4: ISO from ClinVar PMID:10413692
- Pnkp: ISO from ClinVar PMID:10446192
- Unc45b: ISO from ClinVar PMID:12356907
- Dhx30: ISO from ClinVar PMID:25741868
- Cntnap2: ISO from ClinVar PMID:28492532
- Ube3a: ISO from ClinVar PMID:25212744
- Stra6: ISO from ClinVar PMID:19839040
- Myo15a: ISO from ClinVar PMID:24033266
- Surf1: ISO from ClinVar PMID:10443880
- Slc25a4: ISO from ClinVar PMID:25741868
- Col6a2 (collagen type VI alpha 2 chain): ISO from ClinVar PMID:17886299
- Rmnd1: ISO from ClinVar PMID:25741868
- Kcnq2: ISO from ClinVar PMID:22275249
- Dync2h1: ISO from ClinVar PMID:25741868
- Hcn1 (hyperpolarization-activated cyclic nucleotide-gated potassium channel 1): ISO from ClinVar PMID:28492532
- Hnf1b: ISO from ClinVar PMID:19639018
- Msh2: ISO from ClinVar PMID:25741868
- Rspry1: ISO from ClinVar PMID:25741868
- Srgap3: ISO from ClinVar PMID:25741868
- Trnt1: ISO from ClinVar PMID:28492532
- Samd9: ISO from ClinVar PMID:25741868
- Tbcd: ISO from ClinVar PMID:25741868
- Cacna1h: ISO from ClinVar PMID:25741868
- Col1a1: ISO from ClinVar PMID:25741868
- Nek1: ISO from ClinVar PMID:25741868
- Mocs1: ISO from ClinVar PMID:25741868
- Ret: ISO from ClinVar; ISO from ClinVar PMID:15844786
- Ezh1: ISO from ClinVar PMID:25741868
- Itsn1: ISO from ClinVar PMID:25741868
- Arhgap31: ISO from ClinVar PMID:25741868
- Alg6: ISO from ClinVar PMID:25741868
- Map2k1 (mitogen activated protein kinase kinase 1): ISO from ClinVar PMID:12370306
- Nfia: ISO from ClinVar PMID:25741868
- Nfix: ISO from ClinVar PMID:25741868
- Sms: ISO from ClinVar PMID:25741868
- Atm (ATM serine/threonine kinase): ISO from ClinVar PMID:23807571
- Sgpl1: ISO from ClinVar PMID:25741868
- Msl3: ISO from ClinVar PMID:25741868
- Padi3: ISO from ClinVar PMID:25741868
- Trps1: ISO from ClinVar PMID:11112658
- Alg14 (ALG14, UDP-N-acetylglucosaminyltransferase subunit): ISO from ClinVar PMID:25741868
- Sox11: ISO from ClinVar PMID:25741868
- Scn1a: ISO from ClinVar PMID:16199547
- Slc17a5: ISO from ClinVar PMID:24767253
- Cc2d2a: ISO from ClinVar PMID:16199547
- Alg8: ISO from ClinVar PMID:23806237
- Csnk2b: ISO from ClinVar PMID:25741868
- Prkn: ISO from ClinVar PMID:19404257
- Ugp2: ISO from ClinVar PMID:25741868
- Col11a2: ISO from ClinVar PMID:24033266
- Kif2a: ISO from ClinVar PMID:25741868
- Cdkl5: ISO from ClinVar PMID:21318334
- Ankle2: ISO from ClinVar PMID:25259927
- Herc1: ISO from ClinVar PMID:26801221
- Ppp1cb: ISO from ClinVar PMID:25741868
- Gjb2: ISO from ClinVar PMID:10204859
- Gphn: ISO from ClinVar PMID:28492532
- Crebbp: ISO from ClinVar PMID:18414213
- Fam177a1 (family with sequence similarity 177, member A1): ISO from ClinVar PMID:25741868
- Hnrnpk: ISO from ClinVar PMID:25741868
- Nf1: ISO from ClinVar PMID:10336779
- Arsl: ISO from ClinVar PMID:17576681
- Tpm3: ISO from ClinVar PMID:12467750; ISO from ClinVar PMID:25741868
- Pmp22: ISO from ClinVar PMID:10399754
- Sos1 (SOS Ras/Rac guanine nucleotide exchange factor 1): ISO from ClinVar PMID:16267129
- Syn1: ISO from ClinVar PMID:25741868
- Adamts2: ISO from ClinVar PMID:25741868
- Ehmt1: ISO from ClinVar PMID:25741868
- Klhl40: ISO from ClinVar PMID:23746549
- Stag2: ISO from ClinVar PMID:28492532
- Adsl: ISO from ClinVar PMID:12368987
- Hecw2: ISO from ClinVar PMID:25741868
- Scn2a: ISO from ClinVar PMID:22495306
- Lama1: ISO from ClinVar PMID:16199547
- C7: ISO from ClinVar PMID:16771861
- Nras: ISO from ClinVar PMID:25741868
- Lias: ISO from ClinVar PMID:25741868
- Ctu2: ISO from ClinVar PMID:25741868
- Champ1: ISO from ClinVar PMID:23020937
- Tmem67: ISO from ClinVar PMID:19466712
- Scn8a: ISO from ClinVar PMID:24888894; ISO from ClinVar PMID:25741868
- Vps13b (vacuolar protein sorting 13 homolog B): ISO from ClinVar PMID:15141358
- Map1b: ISO from ClinVar PMID:25741868
- Kcna1: ISO from ClinVar PMID:23349320
- Dot1l: ISO from ClinVar PMID:37827158
- Slc16a2: ISO from ClinVar PMID:20083155
- Pmm2: ISO from ClinVar PMID:10386614
- Acox1: ISO from ClinVar PMID:25741868
- Dmxl2: ISO from ClinVar PMID:25248098
- Zmynd11: ISO from ClinVar PMID:25217958
- Pik3r2: ISO from ClinVar PMID:28492532
- Kdm3b: ISO from ClinVar PMID:25741868
- Mtor: ISO from ClinVar PMID:23636326
- Chd5 (chromodomain helicase DNA binding protein 5): ISO from ClinVar PMID:25741868
- Abat: ISO from CTD PMID:10407778
- Scn11a: ISO from ClinVar PMID:16199547
- Cep41: ISO from ClinVar PMID:22246503
- Gmppb: ISO from ClinVar PMID:23768512
- Cacna1b: ISO from ClinVar PMID:25741868
- Sos2: ISO from ClinVar PMID:28492532
- Adcy5: ISO from ClinVar PMID:11310626
- Col1a2: ISO from ClinVar PMID:11288717
- Eif2ak2 (eukaryotic translation initiation factor 2-alpha kinase 2): ISO from ClinVar PMID:25741868
- Trpv4: ISO from ClinVar PMID:20037586; ISO from ClinVar PMID:20037587
- Mars2 (methionyl-tRNA synthetase 2, mitochondrial): ISO from ClinVar PMID:25741868
- Cubn: ISO from ClinVar PMID:28492532
- Tra2b: ISO from ClinVar PMID:25741868
- Pgk1: ISO from ClinVar PMID:25741868
- Syt2 (synaptotagmin 2): ISO from ClinVar PMID:25192047
- Amer1: ISO from ClinVar PMID:19079258
- Trpm4 (transient receptor potential cation channel, subfamily M, member 4): ISO from ClinVar PMID:21887725
- Hsd17b4 (hydroxysteroid (17-beta) dehydrogenase 4): ISO from ClinVar PMID:24033266
- Atad3a: ISO from ClinVar PMID:33023636
- Mocs2: ISO from ClinVar PMID:10053004
- Lztr1: ISO from ClinVar PMID:24362817
- Samd9l: ISO from ClinVar PMID:25741868
- Gcdh (glutaryl-CoA dehydrogenase): ISO from ClinVar PMID:10649503; ISO from ClinVar PMID:16377226
- Slc25a46: ISO from ClinVar PMID:25741868
- Ldlr: ISO from ClinVar PMID:10338098
- Kdm5a: ISO from ClinVar PMID:25741868
- Zbtb20: ISO from ClinVar PMID:25741868
- Cic: ISO from ClinVar PMID:25741868
- Afg2a: ISO from ClinVar PMID:25741868
- Pign: ISO from ClinVar PMID:17576681
- Ankrd17: ISO from ClinVar PMID:25741868
- Aco2: ISO from ClinVar PMID:25741868
- Sbds (Sbds, ribosome maturation factor): ISO from ClinVar PMID:12496757
- Syne2: ISO from ClinVar PMID:28492532
- Mfn2: ISO from ClinVar PMID:25741868
- Ctcf: ISO from ClinVar PMID:25741868
- Tubb2a (tubulin, beta 2A class IIa): ISO from ClinVar PMID:25741868
- Gabra1: ISO from ClinVar PMID:28492532
- Ahcy: ISO from ClinVar PMID:19177456
- Ndufv1: ISO from ClinVar PMID:10080174; ISO from ClinVar PMID:23631824
- Tab2: ISO from ClinVar PMID:25741868
- Bicd2: ISO from ClinVar PMID:25741868
- Cep120 (centrosomal protein 120): ISO from ClinVar PMID:25251415
- Foxp1: ISO from ClinVar PMID:16199547; ISO from ClinVar PMID:25741868
- Micu1: ISO from ClinVar PMID:25741868
- Ift38: ISO from ClinVar PMID:28492532
- Ntrk1: ISO from ClinVar PMID:10982191
- Atp2a1: ISO from ClinVar PMID:25741868
- Kif11: ISO from ClinVar PMID:25741868
- Slc6a8: ISO from ClinVar PMID:11326334; ISO from ClinVar PMID:16199547
- Arfgef2: ISO from ClinVar PMID:25741868
- Mast1: ISO from ClinVar PMID:25741868
- Slc12a2: ISO from ClinVar PMID:25741868
- Sugct: ISO from ClinVar PMID:18925613
- Lzts1: ISO from ClinVar PMID:28492532
- Dok7: ISO from ClinVar PMID:16794080
- Mmgt1: ISO from ClinVar PMID:25741868
- Asxl2: ISO from ClinVar PMID:27693232
- Adnp: ISO from ClinVar PMID:24531329
- Psmd12: ISO from ClinVar PMID:25741868
- Sgce: ISO from ClinVar PMID:25741868
- Nsd2: ISO from ClinVar PMID:25741868
- Atp1a2: ISO from ClinVar PMID:28492532
- Smpd4 (sphingomyelin phosphodiesterase 4): ISO from ClinVar PMID:25741868
- Trmu: ISO from ClinVar PMID:19732863
- Dnmt3a (DNA methyltransferase 3 alpha): ISO from ClinVar PMID:25741868
- Rpgrip1l (Rpgrip1-like): ISO from ClinVar PMID:28492532
- Col11a1: ISO from ClinVar PMID:25741868
